GO term: establishment of mitochondrion localization, microtubule-mediated
Species: Canis lupus familiaris
Database: Gene Ontology annotations
Description: The directed movement of the mitochondrion to a specific location, by a process involving microtubules.
Identifier: GO:0034643
Synonyms: establishment of mitochondrion localisation, microtubule-mediated; microtubule-mediated mitochondrion localization; mitochondrial localization, microtubule-mediated
Parent terms: is a microtubule-based movement; is a establishment of mitochondrion localization
Child terms with annotated genes: mitochondrion transport along microtubule (16)
Aspect: biological process
Evidence codes: IEA electronic annotation

Genes annotated directly (1):
- RHOT1 (ras homolog family member T1): involved in, IEA

Further genes annotated to more specific terms (16):
HSBP1, ARMCX2, ARMCX1, ARMC10, HDAC6, KIFBP, TRAK2, SYBU, ARMCX6, HIF1A, ACTR10, TRAK1, ARMCX3, NEFL, KIF5B, HAP1
